Organism: Homo sapiens
Source: ChEA3 tissue library, other lower GI
Content: genes co-expressed with the factor in samples of this tissue

Co-expressed genes (300):
CCDC85A, SEC63, PATE2, MORF4L2, RP11-463D19.2, LAPTM4A, ZNF449, C21orf140, NAP1L5, KIFBP, RNF146, JAZF1, ELOVL5, RIMOC1, RBMS1, MATN3, SLC16A14, CLIC4, SPIN3, RECQL, PITPNB, HNRNPA3, UBLCP1, SPATA31H1, TSLIG3A,
NDFIP1, PRMT6, ALKBH8, RP11-686D22.3, TMEM263, ERVFRD-3, GOPC, AC069257.6, MMGT1, ELOVL4, MORF4L1, ARL1, RAB5A, ARMCX3, TMED10, VN1R81P, BBS10, STRAP, YWHAG, PCDHB4, SLC66A3, VN1R83P, CALM2P2, SERINC3, MINAR1,
EPM2AIP1, RP3-468K18.6, SGCB, PTGR3, ZNF285BP, TMED2, ATP6AP2, CATSPERE, VPS26A, RAD23B, IPO7, ATAD1, BMI1, AC008746.5, BIVM, ZBTB6, TRPC1, ZXDB, HNRNPH3, RP4-800G7.3, SUPT7L, FKTN, ZKSCAN8, MAGEE1, NIPAL2,
PTPN11, BPNT2, ATP5PBP5, RP11-114F3.5, CDC50A, FOXD4L5, QKI, SLC36A4, PRKAR1A, MBTPS2, OSTCP1, POLR2M, AC069282.6, PCMTD2, SPART, SEC61A2, TUBE1, MEX3B, ZRANB2, TSLIG3B, ZNF25, PIGK, PCNP, AC079753.4, PURB,
RP11-1365D11.1, AC136352.3, SLC7A6, TICAM2, ZBTB26, CGGBP1, UBE2E1, ACTR2, MSANTD2, CTC-493P15.2, RP11-562I5.2, FAM8A1, LRCH2, RP11-797H7.1, RRM2B, RHOQ, MARCHF5, FOXJ2, YAP1, RANP4, CLDND1, FBXO11, RYBP, ZBTB33, CAPZA1,
C2orf66, TWSG1, DIMT1, UBE2Q2, TIPRL, LIPI, LYSMD3, ZNF878, GOLT1B, YWHAZP4, PRPS1P2, WASF1, TAS2R10, PPP1R8, ORMDL1, RP11-110I1.5, PABPC5, SRSF6, RP11-562I5.1, VAMP7, SNTB2, DDX6, GOLGA8J, RP11-326C3.16, RP11-258C19.4,
CTD-3018O17.5, CCNJ, SS18, RP11-488L18.4, SPATA9, RP11-724O16.1, FCF1P2, SAR1A, PPP2R5E, SGPP1, RCBTB1, ITM2B, RP11-382D8.3, SYPL1, GNAQ, RP11-798K23.5, UBE2D3P3, CTAGE7P, TMX3, PPP3R1, ZC3H7A, UBE2D1, POGLUT3, NOXRED1, ABCE1,
B3GALNT1, RP11-242D8.2, SELENOF, SMARCA1, PPP6C, RP11-30L15.4, CBFB, JADE3, CCDC117, SMIM17, PSMD5, MTMR2, RFXAP, RP11-598P20.3, ZMPSTE24, TCFL5, TRAK2, CTD-2623N2.3, PCYOX1, RP11-521C10.1, TMEM39A, HOXA9, RBM18, ARL15, IKZF5,
CHIC1, RP11-458F8.1, RANBP6, SLC39A6, SLC25A36P1, MIS12, LONRF1, KLHL9, ZNF658B, NHS, RP11-255H23.5, LRP11, CTD-2331H12.5, NR2F2, AIDA, AZI2, PCDHA3, KLF11, C5orf15, PHTF2, WDR26, GORAB, TRAM1, OCLM, IGIP,
TAF1A, HNRNPK, MTND6P21, MBLAC2, UBE2D3, CASP12, TTC14, RB1, OPN1SW, ZHX1, TRIM60P18, RP13-210D15.8, MOSPD2, DUX4, PLPPR4, CUL4B, IFT80, CTD-2561J22.2, MTERF3, TRMT13, AL109927.1, PIGW, PABIR1, DENR, GTF2IP9,
BMS1P16, RBM24, ERICH6B, RRM2P3, SNRPGP15, ZFAND5, NXT2, TAB3, GTF2A1, TIGD7, ZNF770, DPY19L2P1, PCDH19, CLK1, RNF38, PCDHA6, GLCCI1, PRRG1, GINM1, KATNAL1, RP11-390G14.1, SSR1, RP11-697E2.9, DCTN4, SLC25A36,
RP11-611L7.2, NMD3, UBA3, MSTN, RP11-397J20.1, DCUN1D4, SYNCRIP, SLC22A15, LRRC39, NEMP1, DZIP1, RP11-82K18.2, RAB6C-AS1, RP11-603J24.9, AADAT, PEX12, BTF3L4, MAK16, SRSF10, CYYR1, GSPT2, HNRNPA3P9, CTA-246H3.11, NAA50, POLI

Transcription factor: HOXD4 (homeobox D4)
